Gene list: Oxidative Stress Induced Senescence
Species: Homo sapiens
Database: Harmonizome dataset Reactome Pathways 2024
Link: https://reactome.org/PathwayBrowser/#/R-HSA-2559580
Set type: pathway
Association: protein-pathway associations from curated pathways
Measurement: association by literature curation

Genes (92):
- AGO1 (argonaute RISC component 1)
- AGO3 (argonaute RISC catalytic component 3)
- AGO4 (argonaute RISC component 4)
- BMI1 (BMI1 proto-oncogene, polycomb ring finger)
- CBX2 (chromobox 2)
- CBX4 (chromobox 4)
- CBX6 (chromobox 6)
- CBX8 (chromobox 8)
- CDK4 (cyclin dependent kinase 4)
- CDK6 (cyclin dependent kinase 6)
- CDKN2A (cyclin dependent kinase inhibitor 2A)
- CDKN2B (cyclin dependent kinase inhibitor 2B)
- CDKN2C (cyclin dependent kinase inhibitor 2C)
- CDKN2D (cyclin dependent kinase inhibitor 2D)
- E2F1 (E2F transcription factor 1)
- E2F2 (E2F transcription factor 2)
- E2F3 (E2F transcription factor 3)
- EED (embryonic ectoderm development)
- EZH2 (enhancer of zeste 2 polycomb repressive complex 2 subunit)
- FOS (Fos proto-oncogene, AP-1 transcription factor subunit)
- H2AB1 (H2A.B variant histone 1)
- H2AC14 (H2A clustered histone 14)
- H2AC18 (H2A clustered histone 18)
- H2AC20 (H2A clustered histone 20)
- H2AC4 (H2A clustered histone 4)
- H2AC6 (H2A clustered histone 6)
- H2AC7 (H2A clustered histone 7)
- H2AJ (H2A.J histone)
- H2AX (H2A.X variant histone)
- H2AZ2 (H2A.Z variant histone 2)
- H2BC1 (H2B clustered histone 1)
- H2BC11 (H2B clustered histone 11)
- H2BC12 (H2B clustered histone 12)
- H2BC12L (H2B clustered histone 12 like)
- H2BC13 (H2B clustered histone 13)
- H2BC14 (H2B clustered histone 14)
- H2BC15 (H2B clustered histone 15)
- H2BC17 (H2B clustered histone 17)
- H2BC21 (H2B clustered histone 21)
- H2BC26 (H2B clustered histone 26)
- H2BC3 (H2B clustered histone 3)
- H2BC4 (H2B clustered histone 4)
- H2BC5 (H2B clustered histone 5)
- H2BC9 (H2B clustered histone 9)
- H3-3A (H3.3 histone A)
- H3C15 (H3 clustered histone 15)
- H3C8 (H3 clustered histone 8)
- H4C1 (H4 clustered histone 1)
- IFNB1 (interferon beta 1)
- JUN (Jun proto-oncogene, AP-1 transcription factor subunit)
- KDM6B (lysine demethylase 6B)
- MAP2K3 (mitogen-activated protein kinase kinase 3)
- MAP2K4 (mitogen-activated protein kinase kinase 4)
- MAP2K6 (mitogen-activated protein kinase kinase 6)
- MAP2K7 (mitogen-activated protein kinase kinase 7)
- MAP3K5 (mitogen-activated protein kinase kinase kinase 5)
- MAP4K4 (mitogen-activated protein kinase kinase kinase kinase 4)
- MAPK1 (mitogen-activated protein kinase 1)
- MAPK10 (mitogen-activated protein kinase 10)
- MAPK11 (mitogen-activated protein kinase 11)
- MAPK14 (mitogen-activated protein kinase 14)
- MAPK3 (mitogen-activated protein kinase 3)
- MAPK8 (mitogen-activated protein kinase 8)
- MAPK9 (mitogen-activated protein kinase 9)
- MAPKAPK2 (MAPK activated protein kinase 2)
- MAPKAPK3 (MAPK activated protein kinase 3)
- MAPKAPK5 (MAPK activated protein kinase 5)
- MDM2 (MDM2 proto-oncogene)
- MDM4 (MDM4 regulator of p53)
- MINK1 (misshapen like kinase 1)
- MOV10 (Mov10 RNA helicase)
- PHC1 (polyhomeotic homolog 1)
- PHC2 (polyhomeotic homolog 2)
- PHC3 (polyhomeotic homolog 3)
- RBBP4 (RB binding protein 4, chromatin remodeling factor)
- RBBP7 (RB binding protein 7, chromatin remodeling factor)
- RING1 (ring finger protein 1)
- RNF2 (ring finger protein 2)
- RPS27A (ribosomal protein S27a)
- SCMH1 (Scm polycomb group protein homolog 1)
- SUZ12 (SUZ12 polycomb repressive complex 2 subunit)
- TFDP1 (transcription factor Dp-1)
- TFDP2 (transcription factor Dp-2)
- TNIK (TRAF2 and NCK interacting kinase)
- TNRC6A (trinucleotide repeat containing adaptor 6A)
- TNRC6B (trinucleotide repeat containing adaptor 6B)
- TNRC6C (trinucleotide repeat containing adaptor 6C)
- TP53 (tumor protein p53)
- TXN (thioredoxin)
- UBA52 (ubiquitin A-52 residue ribosomal protein fusion product 1)
- UBB (ubiquitin B)
- UBC (ubiquitin C)
